Organism: Homo sapiens
Source: TFLink, small- and large-scale evidence (part 2 of 2)

Targets, continued:
SLC26A5, ECE1, KAT7, CD5, ARL16, TMEM266, MAP3K10, POT1, ARHGEF37, CENPE, OSBP, FOXRED1, HDAC1, KDM1B, ACADS, RPS7, DUS1L, CCDC85A, FBXO7, TBC1D22A, ZNF561, ATIC, SHLD3, CTPS1, RPL5,
DENND2B, FAM184B, TCAF1, KPNA4, PARK7, PGBD2, SMIM15, STK17B, PAXIP1, GLI1, STARD4, TRIM37, TNRC6A, RNF208, ATXN1L, BKGD, LIMK2, SOX12, DIP2B, TMEM71, EXOC4, TBC1D7, IFNAR1, ACTL6A, EFCAB11,
ATXN7L3B, STARD9, TMEM134, MEX3D, CYB5B, KDM5A, TTC31, SLC24A1, TBCE, RFX8, KANTR, C1orf50, MRPL57, COG6, CEP95, COG2, RGS6, CD72, IGLV3-21, CIART, DCAF11, SECISBP2, RIMOC1, DRG1, PTS,
ZNF557, EXOC8, EIF4A1, LMAN2L, RAB3IP, EIF3D, ASCC3, COPZ1, MATCAP2, GPX4, FRA10AC1, SOST, GOLGA7, YBX1, COPG1, NIPSNAP3B, EMC6, MCM9, RAD51AP1, SLC27A4, SNX19, KTI12, SUCLG2, SCLY, RBM4,
IFITM2, RPL35A, SUMO1, TXNDC5, YOD1, ZSCAN16, MRPL19, FBXO36, ERGIC2, EFHB, NDUFB1, LRPAP1, MND1, HELB, PIP5K1B, GTF2H3, RIOK2, CLIP3, GTF2A2, ZNF821, TIMMDC1, RBM48, RSL1D1, ZNF16, ZNF585A,
ZMYM4, DPP3, NUBP1, ZSCAN21, DR1, ZNF397, SAMD3, C5orf22, ZNF512, DMAP1, PHF20L1, TBC1D13, DNAAF10, ZNF644, VRTN, ZNF141, TIGD7, NKAIN2, MORC2, IQGAP3, DEDD, MCOLN3, MAP2K5, GRM8, CHD1L,
MRPL54, ERLEC1, SRGN, PLIN1, NAA38, GLT8D2, NACC1, KLF6, ZNF134, MED6, PDZD2, ERO1B, APBA3, TJP3, ZKSCAN2, PPIB, PEX10, CAB39, RNF6, SRF, NDUFA8, TAF2, SLC25A4, SAMD10, SKA3,
UBL3, AMACR, NOC2L, ZNF668, ANAPC15, SHISA7, ZNF584, ZNF513, ZNF551, PYURF, XPR1, ARMC10, BLVRB, KRCC1, SPAG16, NF2, RAB42, EPG5, ZSCAN22, ZNF780B, EXOSC4, WDR54, PRPF3, ARIH2, CDC40,
CCT8, RPL14, NEMF, NFATC2IP, MBOAT1, MYNN, AVL9, NUDT4, IMMP1L, DBR1, ULBP3, SNRPB2, PDCD1LG2, CCSER2, EPHA8, PLEKHM3, GEM, CLBA1, PIGP, PRPF39, MAP3K11, LDHA, WDR25, PCBP1, PIGL,
MCM6, BCKDHA, POLDIP2, BEST1, PELP1, SNRPF, LRRCC1, MISP3, ACER2, ZNF460, YRDC, HORMAD1, ABCA3, ZNF510, SDF2L1, EPN1, SH2D6, OAT, ULK1, WAS, NMNAT1, NUP155, UBE2M, CNOT7, PLEKHF2,
SPATA4, POLR3E, EDEM3, CPLX1, SMC3, C8orf76, C1QC, RBM5, CDC26, ATF2, FKBP9, HACE1, TADA3, TUBG1, PDS5A, CENPBD1P, DNAJC22, ARFGEF2, TULP1, RTEL1-TNFRSF6B, NDFIP2, CEP78, B4GALT4, SOHLH2, KPNA6,
SELENOK, ENOPH1, LARS1, HPF1, CCDC150, CCDC28A-AS1, CLEC2L, CFAP221, CNOT1, ATP6V0C, ZC3H12A, COX20, PPIC, YWHAQ, ROCK1, LPCAT1, LRRC46, TEX261, LGI3, CLTA, ARF3, SGK3, NIT1, DOCK4, ANXA7,
CLMP, JMJD7, ZKSCAN1, TRAPPC5, GATA6, COPB1, RER1, COLGALT1, LSM7, ZNF517, DYRK1B, FNBP1, SPTBN4, ZNF709, DTNBP1, HNRNPM, RPGRIP1L, H2AC12, KCTD5, ANKS3, PC, CHURC1-FNTB, SNRPD1, HAUS5, PCNX1,
WDFY4, GRK4, GPAA1, IFT52, DNAAF3, ATG13, KLF16, NR1D1, VIRMA, IPO4, TENT5C, SDK1, ADSS1, ZNF579, RPL21, TAF1B, AJAP1, SLC16A10, TOP3B, AURKB, OTUD6B, BBS12, MNS1, PGM2, UBE3D,
GOSR2, ELMOD1, LAMA3, FBXO38, DAB1, NDC80, PCBP2, GSPT1, TSC22D4, MIMS1, UQCRH, CAPN10, HAUS3, KCTD14, TRNP1, NAA35, RPSA, CCT6A, CNBD2, EXT1, MRTFB, SNIP1, CDC5L, KIF15, TMEM184C,
ARMC8, SUSD4, FCRL4, U2AF1L4, ZFP3, DPF2, CALM1, ZNF321P, MGME1, LCTL, PDIA4, VPS8, C2orf42, RPS16, KIF14, RPEL1, REX1BD, CCDC61, ZBTB26, ZHX1-C8orf76, RPS10-NUDT3, FGF9, HDHD2, GTF3C1, ADK,
ATRN, C8orf88, TRPC1, HOMER2, MAP1S, MEGF9, SMIM12, ZNF570, PRMT3, MAPDA, EXOC5, CIRSR, RAP2B, B9D2, SCMH1, RBM18, YKT6, COX7C, ZMYND15, PABPC1, RGS2, NAP1L1, SLC35B4, SDHAF2, WDR87,
APOL6, KBTBD6, ESPL1, RGS5, MNAT1, CHMP4A, REPS1, ODC1, ZNF184, DLGAP5, SOCS5, MINPP1, MRPL50, SACK1D, ZZEF1, MOB1A, PEX11B, PDZK1IP1, ORMDL1, BICD2, GOT2, ELP4, SPPL2A, ARHGAP39, YIPF4,
CEP55, CLYBL, CDCA5, SPAST, RECQL5, TMEM138, OCEL1, HCN1, IFT140, ELF2, INTS2, RANGRF, HDIP1, VPS13C, ZNF337, CCDC148, TBC1D8, RRP1, DNAJC17, ALG2, RBM11, ABHD17B, ASF1B, SLC16A13, FBXO4,
NVL, FPGT, UROD, ATP6V1G1, SPATA24, TSTD2, ZNF354B, HGH1, FIS1, PSME3, CHCHD3, GEMIN5, NDUFAF7, MPND, ITCH, RNF34, SUGP2, SLC25A35, PEX39, IFT20, PLPBP, ASL, RFFL, ZSWIM6, UBE2F,
RALGAPB, RITA1, DARS2, VMA12, FAHD1, SUOX, CD53, CBX5, ZNF837, PKN3, CASKIN2, COMMD6, FAM124A, ZNF268, RFLNA, ZBTB43, MAP2K3, ARGLU1, CDS2, PAF1, KIAA0319, HEATR1, UGP2, CBR1, BFSP1,
CPSF4, ALKBH1, POU3F1, MAP3K13, EMD, DIAPH1, ECE2, ZBTB18, NIPSNAP2, CMSS1, SYT11, ARHGAP19, FMC1, ZNF227, TNFRSF25, MCUR1, PPP2R3C, PFKFB1, EIF3M, AIRIM, ATP2B1, ATF7, ARRDC5, ELAPOR1, ORC3,
CMC1, SPRTN, ASAP1, MED31, MCRIP1, METTL4, SELENOF, CALCOCO2, SIRT4, CFAP57, NXPH1, COX18, ATP5F1A, CLN3, POGLUT2, CXCL12, XPO7, CANT1, DNM2, CACNG2, PIP5K1C, PRPF19, SPRY1, EML2, CEP85,
CTSC, GEMIN8, TYROBP, PRKCB, LCLAT1, ASPHD1, HSPA14, PIGF, YIPF5, AMDHD2, RHAG, DDX25, UIMC1, SNRNP70, CARD14, MTHFSD, ZNF497, CHST5, ERICH6B, KLHL22, SQLE, HSD11B1L, ENPP2, MMP24, BOLA3,
DDX27, MARK4, SH2D3A, IQCH, MGST3, RBM14, TMEM59, ZFYVE9, GTSF1, TMEM33, CYCS, DDX46, VRK1, AAMDC, IGFL4, TMEM218, DNAJB11, GLRX3, TARS2, UVSSA, NDUFAB1, HSF2BP, AHCTF1, CRISPLD2, L3HYPDH,
SELENOH, PGBD4, MRPS7, ABHD12, MRPS23, LRP2, SLC33A1, YTHDC2, PNLIPRP3, ZC3H15, NUP58, UBE2H, RRM2B, ZMAT5, CACNA2D3, YAE1, NUDT1, CRBN, MAPK8IP3, MBD4, GPR15LG, CARM1, ASB6, C2orf15, NEMP2,
ZNF44, DNAAF8, KRTAP10-4, SIRT2, KLHDC10, CCNT1, TCEANC2, PAXX, PHAF1, SLC30A4, NDUFB9, RND2, IQCB1, MYO18A, APBB3, KLHDC3, GPR19, MZF1, SURF6, CHKA, MERTK, CARD10, IL5RA, FKBP2, MPZL3,
MET, FAR1, TTC4, MAST4, PDGFRA, OTOP2, SNX18, RBM38, MRPS17, TACO1, SNX6, TSR3, PDCD2L, ATF6, EBAG9, C8orf44, UBE2C, S100A5, PIGB, PRDX2, COX6A1, TPST1, NOLC1, ACTR5, SLC3A2,
TMEM185B, ABI1, BACE1, PTK2B, SYS1-DBNDD2, HEXIM1, PALD1, ZNHIT2, KIF18B, TRA2B, SMCR8, UQCC2, ICE2, GOPC, SPPL2B, ZNF552, MARK2, PURG, ZNF30, MLEC, TMEM82, MYO5A, PPIL2, STAG1, GMPS,
DBF4B, KIAA1191, CA2, ZNF124, FBXO15, FASTKD5, FLAD1, TMEM60, TBCCD1, UBXN2A, GALNT1, TMEM238, IRGQ, ZNF362, USP37, ZNF568, TRPC4AP, NHLRC1, BLTP3A, SBDS, BLTP1, CHMP1B, MYO9A, KLHL17, TMEM54,
TNPO3, EHHADH, FBXO30, C6orf52, TK1, TMEM62, RELN, MIGA1, ANKRD24, ITK, TMPO, RHBDD3, PARP15, SEC31A, SLC38A2, ZNF580, ZNF284, OSBPL8, MYD88, CNBP, SLC26A6, HS3ST2, CAPG, KCNB1, PKNOX1,
DOCK11, TM7SF3, SEC24C, ECHDC2, KLHL18, GPR3, CDKN2A, DDI2, CALML4, SMU1, NRXN2, ARB2A, FASTKD1, FBRS, INTS13, RAPGEF6, ZSWIM9, CPSF3, CXCL3, SBNO1, C11orf65, CRPPA, LYPLAL1, H2BC12, LYPD5,
ZNF607, ZC2HC1A, TAX1BP3, IFT43, ZNF830, TRMT10A, METTL27, YWHAB, BPI, NECAB1, TMEM63A, ZDHHC7, TMEM45A, SERINC4, CRELD1, GGCX, GDF5, PPP1CC, CENPF, PPARD, SLAIN2, ZNF501, SESN2, MTMR4, LNPEP,
EGFLAM, TCF12, SERINC3, SOX5, ZNF326, FXR2, ACTL6B, DTX3L, UBE3C, EFCAB14, SMYD5, WDR7, EME1, PIWIL4, DIS3, TOR1B, PDE12, CDK5RAP2, ARL2-SNX15, TAF3, ARL6, RNASE4, PRIM1, LCA5L, ZNF182,
SRP9, ARRDC3, PIAS4, ZMYND11, HOMER3, CPSF7, CCNF, ACTB, MBD2, CALR, RGS12, CC2D1A, SAXO6, RETSAT, MVK, CSTPP1, LETMD1, RMND5B, MTX3, SSH2, REEP4, GTF2H1, SEC23IP, RCSD1, CHRNA1,
AGBL2, ERFL, MDM4, CRYL1, MRPS16, BRAF, DDX19A, TYMP, OGFOD1, IRAK4, CDK11B, ARNT, ADAM17, KDM1A, RAD23B, ATP6V1C1, AP4M1, KIT, NSMCE2, PHIP, TMX2, DDX49, ENDOV, KIF6, NSUN6,
SGTA, PCF11, SORBS1, SPATA17, RPL34, ZAR1L, IPMK, MAP1LC3B, SMC5, TRIM66, H2AC20, CCDC157, ZNF670, KHK, UGGT2, ATP5F1E, PTMA, MAPK1IP1L, HSPBAP1, POLA2, RNF126, SMCO4, NAXD, GNB2, ZNF850,
SPC24, PTPDC1, MRPL46, TRAPPC12, FAM168B, POLR3K, IQCC, AP2A1, TULP2, RPLP0, XYLB, UBE2Q1, GCDH, SLC35H1, GRB2, COMTD1, XXYLT1, SDHB, NYAP1, TUFT1, SECISBP2L, MYL12A, MAPKAP1, KIAA0513, ATOSB,
ARG2, MARCHF7, TRIM58, ZNRF1, DCP1A, OR6B2, NFE2L3, CSPG4, TANGO6, FBXO6, MBTPS1, VPS13B, UBE2R2, CHD1, SHD, TSN, CAT, CCDC85B, ERICH6, SAE1, LIN7B, HYAL3, ZNF215, MBLAC2, TRUB2,
ENY2, H2AC11, SMIM14, ACAD10, ZFYVE19, NPHS2, NCK1, KLF1, SPHK2, SLC18A1, DPM1, SDC1, DBI, KDM8, PHF23, COQ10B, LLGL2, ZNF485, NLRC5, MORN3, FDPS, NEURL4, NSUN5, MASTL, ZNF500,
CDKN2AIP, USP16, GNAI2, UAP1L1, FBXL4, GRHPR, ZNF230, DDIT4, DDX47, STK4, TAF6L, ESD, ZPR1, NDUFC2-KCTD14, CLPSL2, KRAS, MACO1, HPCAL1, TEKT1, TRAPPC2B, NFKBID, CBLN3, GTPBP8, ABR, EMC3,
IDI1, KATNAL1, EXPH5, CSRNP2, TYMS, NEK11, NUP205, SIGMAR1, ZNF879, SOCS4, MARCHF3, EFHD1, SUPT7L, TLR3, TMEM121, RABGGTB, MBD6, LRRC25, DAD1, SLC9B1, LSG1, CENPO, LAMTOR1, SARAF, KAT6B,
DLST, CMTR1, FBXO11, TMEM256, TMEM70, DDX54, ZNF426, SV2B, EXOC1, TKFC, ATP6V1D, PPIL4, WDR37, ARHGDIB, LEO1, MTTP, AVPR1B, DNAJC25-GNG10, ASPHD2, UBXN4, MAGOH, NUTF2, IFT70A, BMPR2, MYBPHL,
PLK2, ERCC3, RANBP3, CATIP, SIL1, INCENP, PPP1R15B, GOLIM4, SNW1, ZDHHC11, UTP18, PGM2L1, GABARAP, TMEM223, ATL3, PISD, CRABP2, BCKDHB, LSM5, FAM13B, PRDX3, SNRK, FAM162A, IGLV1-47, FITM2,
HAPLN1, GLG1, STARD6, ZNF14, JRKL, SUPT6H, RPL41, DIAPH3, PTCD1, EBF4, C2orf76, WIPI1, FAF1, PELI1, SAPCD2, HPS1, MAEL, CCT2, ZC3H10, KPNA2, TMEM248, PPOX, SAMD4B, CCDC194, CLASP2,
COX10, GEMIN7, QRICH1, BMP8A, TENT4A, SPRYD7, CDKN2D, KIAA1328, BRK1, MC5R, CFAP58, DAPP1, ZNF224, STK17A, KLHL6, FLT3LG, COIL, RPRD1A, TBP, MED4, EP300, PHF6, PLXDC1, FAM227A, YPEL1,
PCNP, RBM28, VAPB, DIRAS3, SMAP2, RAD21, POLR2B, ATXN7, WDR31, PLGRKT, FAM117A, TIGD2, GJD2, DHCR24, ANKIB1, EAF1, PPP1R14A, PDE6D, WDR12, GLIPR1L2, MYO1F, RGS9BP, HLTF, EIF4E1B, TMIE,
TXN, TOX4, ABHD13, WDR53, CENPK, MITD1, KLRG2, MKRN2, TENT5A, ZCCHC7, PCMTD1, GOLGA5, CCNJ, ZNF843, ARF6, MOCS3, TNNC1, H2AC21, GAS2, NOD1, SHC1, KPNA3, POLR2G, MTMR9, YARS2,
TOMM70, PCID2, MLC1, COG3, FAM241A, DDA1, ZNF382, ESR2, LPCAT3, HMGN1, VPS36, PRRT4, SLC25A53, MOBP, ARFGEF1, STIMATE, PDCL, CNIH4, FOXD3, CSTF1, SLC35E1, IFT80, EXOC7, EFCAB12, SRPRB,
BRF2, SUMF1, PITX3, WFIKKN1, TRAF1, PTBP3, GLB1L, ASXL1, RTL8C, GNPTG, COA6, CDCA4, RDH14, ZNF787, MICOS10, ZNF627, NF1, RFK, TPRG1L, NUP62, ENTPD4, OLFML2B, SRSF2, RBBP7, KIF1B,
ZNF75A, PIK3R2, FNIP1, SEL1L, HELQ, EVI5L, BST2, MICALL2, AOAH, FAR2, NRGN, TIPIN, SENP7, SH3GL1, ABITRAM, SFR1, MIIP, CD46, TWNK, RBMX, NLN, BTBD6, METTL25, PEDS1-UBE2V1, KPTN,
ZNF488, CFAP97D1, BRSK1, DCTD, CCDC32, PPP6R1, ZNF333, MEF2B, CATSPERT, RNF122, TTYH3, CENPH, NDUFS6, MMACHC, CCDC82, HIPK4, CASC3, ZNF670-ZNF695, SEC13, NCAPD2, MDN1, VPS26B, MAPRE2, MGARP, GUCD1,
GORAB, ATAD2B, BTRC, ZFP90, SELPLG, USP9X, MAP4K1, NEUROG2, ZNF471, RPS15, SMARCD2, PCNX4, HBQ1, PTRHD1, SCNN1G, KCNC4, POLE4, SPECC1L, PSMB5, MRPS10, HSD17B6, EIF1AD, NKAP, CSNK1A1, CEP295,
AKAP19, NPR1, NRN1L, H2BC21, ZNF416, ZFP14, TMEM141, CCS, ZNF713, CNP, PPEF1, MYH9, MAP3K12, NLGN1, THTPA, BTK, E2F6, FBXO43, CRB2, USP4, PLCD1, TLR2, NEK3, NR4A3, CASP8,
AGBL3, COX5A, ZBTB5, ADSL, LIN37, TMEM230, PHGDH, PARL, ATP5PD, HELZ2, NAA80, MMP24OS, PPM1G, ACHE, MAK, RAC1, FAM110A, STK32B, HERC3, HSD17B11, RBFA, IMPDH1, GSTM4, TMEM275, CHMP3,
LAD1, VCPIP1, SLC30A6, PEDS1, NOP9, GPR137C, MID1IP1, DEPDC7, EPC1, ZNF689, ATXN7L1, RPL13A, TAF13, ACBD3, ARSK, AGO2, AGL, ZBTB32, NXPE3, TP53INP1, ATP8B4, MIB1, GDAP2, ACKR2, EIF3A,
GSK3B, TTC17, ZNF816, ARF1, MINK1, DYNC1LI2, LCORL, TTPAL, MFAP3, CREM, NOP56, COG8, ARPC1A, ARID2, PDCL3, GMNN, RPS24, SLBP, CDKL3, EP400, SAMHD1, ONECUT2, TARS1, CITED4, FCHSD1,
BAP18, EGLN2, BICDL1, FUS, LRRTM2, PAK1IP1, UNC93A, POLA1, NCBP3, CHERP, NAF1, CFAP74, ANKHD1, DNAJC16, SIAH2, RPL13, RDX, BAZ2A, TANC1, SCAMP1, FKBP1A, DHRS12, ZNF250, BTG1, BRCA1,
MRPS11, ZNF154, ZNF239, SEC22B, ZNF865, STXBP1, FGD6, ZNF473, RPL22L1, EMSY, H2BC3, DNAJB1, KLHL9, RFX1, DVL2, NDUFB5, SHOC2, KIF2A, ZNF418, B9D1, WIPF2, OTUD3, TMED4, FKBP3, CCDC122,
TMEM14C, CASP9, NDUFAF5, CHCHD1, RNGTT, DGCR8, RLIM, AFG1L, MAZ, NUDT3, ENTR1, ARL5A, STOM, ZNF763, BIVM, FIBCD1, DDOST, USP12, UBL7, UPF2, ESRRA, PRPS2, AHCYL1, SETMAR, MRS2,
INTS1, RTN4IP1, C19orf48P, LRRK1, FLYWCH2, LLPH, YWHAG, NAA11, NOS1AP, NEDD9, PIGG, OXNAD1, MSRB2, OPN5, CDC7, TECPR1, UQCRQ, NFE2L1, R3HCC1L, ARMC6, MNT, PIK3AP1, PDGFC, OR6J1, RRP15,
SZRD1, POLR2I, LRRC23, ZNF277, SURF4, NRF1, SUGCT, GSKIP, SIVA1, HCCS, PLK3, PHF3, PDHA1, ARHGAP12, RESF1, KDM5B, ZNF569, TNNI2, NMT1, SC5D, MRPL27, RCOR1, NOL7, ETV3L, PSME3IP1,
ANKRD54, PSMC3, UQCRB, TTLL1, HNRNPC, MICU3, HNRNPA2B1, CENPU, NABP2, CCDC110, TBC1D31, RTF2, NSUN2, TMEM18, RPUSD2, AFF1, POP1, ALDH6A1, TBC1D32, PXK, NFYC, SERPINB1, C5orf63, JSRP1, TRAPPC10,
RNF139, RIC1, ANKRD29, GPR21, WDR45B, SRGAP3, TOP2B, FBXW9, TTC14, GMIP, TBC1D15, MYH10, LDAH, BLOC1S6, ATP6V0D1, NTPCR, C12orf43, SYF2, RBFOX2, ZNF414, EXD1, RBSN, EMG1, F11R, PBRM1,
TFB2M, UBE2Q2, PSME1, COG4, PLEKHO2, HPS3, MMADHC, ABCB8, PGAM5, BPHL, ZNF622, TMTC2, ING3, NLK, ROMO1, ZNF324B, TBL1X, CYTH2, COX14, RABGAP1, ARRDC2, DUSP5, CAPN7, KMT2E, RGS16,
RFX3, SERINC5, ZNF8, CCDC59, PRR11, CFAP96, ARRB2, BBIP1, CALCOCO1, TRIM24, TREX1, ZC3H7B, PEX6, TBCD, NUMBL, SNX15, ACBD7, FOXS1, SUN1, ATG2A, FBXL13, UBXN7, RC3H1, SEC14L1, CAPS2,
CLPS, CFAP20, TRAPPC2, VPS26C, SERBP1, CCDC15, HSBP1L1, PDLIM7, CHKB-CPT1B, ARFIP2, CLK1, COPS3, C19orf47, MYL11, BCKDK, ZFAND6, SENP5, KLHL11, TUFM, PIP4P1, MED25, STARD5, RASD2, TMEM222, ATXN10,
POLR1F, JAGN1, L2HGDH, DHX57, PHF5A, UBA2, TINF2, PIGA, DCTN5, PHOSPHO2, UBR2, MEIG1, TTC27, SS18L2, EMP3, MED19, ATG14, SEPTIN10, ZW10, PXMP4, TTC3, ZNF423, FICD, OTULIN, CCDC159,
PRR14L, OSBPL1A, MLKL, CCDC97, SMARCC2, TPX2, VGF, PWP1, REV3L, TSSC4, COQ4, ABHD11, PPP5C, SGO1, BLZF1, MED1, NDUFAF1, NUP98, TEN1, FHDC1, CCNK, PLSCR1, NOC3L, ZNF491, GALNT18,
EIPR1, SACM1L, CNTD1, NPFFR1, ZNF555, PRELID2, COQ9, GADD45GIP1, ELF1, PNMT, UQCR11, SPAG8, MED27, ZFAND4, DSTYK, FAM53C, SRSF5, PGP, TSSK6, EML1, PRKCQ, TUBA4A, SUGP1, RASL11A, UBE2W,
ANKRD13C-DT, PPP1R21, ECSIT, ZNF526, CTNS, ACTR10, PPM1D, MBD1, GSTP1, KANSL1L, SEC63, PPP4R3A, BTF3, KLHL20, SMCHD1, TRANK1, ALDH1L2, TBX1, ZNF674, CPSF2, GPATCH4, SLK, FANCM, DET1, INAFM1,
SNRPA, C3orf52, NLRP14, ZNF615, ZNF695, RARS1, ADAMTS7, RAPH1, TIGD3, XRCC4, PMS1, RALGAPA2, TCTN1, UQCC6, LMO2, SPAG5, TMEM167B, UPF3A, PEMT, CDC42, HSPBP1, WDFY3, HPS6, TYK2, TRPM7,
RIC8B, LEPROT, BIRC2, TNFSF9, TOP1, VPS16, RRM1, ELL, LSM8, DNAI7, DDX10, ARID3B, MINDY2, GRPEL1, LATS1, HS6ST3, PARD6B, ABCA2, THAP8, PIH1D1, FEM1A, AFG2A, RUFY2, JADE1, THBS4,
KPNB1, DLX3, MACROD2, ATP11A, NOP10, COMT, THAP4, NRBF2, YTHDF3, KANK1, LRRC31, NUSAP1, EFTUD2, EML6, TENT5B, NFE2L2, PLXNA2, VPS9D1, ZNF263, FOXN4, SPDYC, MEGF8, KIZ, ELOVL1, ITGB5,
THAP9, RPL10A, OGT, DEF6, SRD5A1, NLGN2, CENPP, GLO1, STAMBP, LYNX1, TMEM59L, TMEM43, LUC7L2, NUCB2, CFDP1, SHISA8, BCL2L1, ARSA, SPCS2, MORN4, CASTOR3P, SEC61B, GLYR1, ZNF839, GOLGB1,
EIF5B, ZNF350, CSE1L, ABCF2, DKC1, CCDC138, MAP2K7, JTB, FBXO27, CATSPERD, SEPTIN2, FLVCR1, SLU7, FAM228B, ENPP3, NETO2, HHAT, CGGBP1, CHTOP, SLC35E4, CARMIL1, CRIPAK, YBX2, AFDN, KLHL27,
RFXANK, UBA3, TMEM128, INPP5B, YME1L1, RPS10, MAGEF1, DNTTIP1, BBS4, MARS2, MED15, SERP1, IL23A, CCNYL1, BRI3, MAP6D1, SEC23B, HK2, TM2D1, STXBP3, GSC2, RPL18, ZNF136, HNRNPUL2, ABHD14A-ACY1,
SPRYD4, RPIA, ALMS1, STYXL1, OSBPL7, UTRN, ELK3, DHRS3, RABGAP1L, POLI, GPR157, TOR1A, SAAL1, GRIK4, SH3D19, SLX4, DRG2, MT1E, RBM15, OGDH, SCN9A, APPL2, NIF3L1, GUCY1B1, NES,
OR4K1, ZXDC, MTFP1, PHF13, WSB1, DCAF7, AJUBA, FKBP8, MMS22L, ZCCHC12, POLR2K, GTF2F2, ZNF699, TOMM20L, BRMS1, AFG3L2, VPS33A, BCL11A, ZC3H13, TARBP1, PEX13, SH2B1, DECR2, STAT2, PPTC7,
IL1R2, MRPS12, TSEN15, CCDC25, SLC25A51, RMI1, ARRDC4, MRPS15, WDR89, TTC9, SOBP, MPHOSPH10, DMGDH, GNAI3, SLC9D1, FBXW11, MOGS, SRSF11, TXNIP, SLC25A44, RNF19B, RAB11FIP2, ARL2BP, ZNF593, PWWP3A,
HERPUD1, PCIF1, HSPA5, TFE3, CSKMT, ZFPL1, CEP192, GHITM, SRGAP1, CEP162, TWSG1, BMS1, SESN1, SLC39A3, YIPF3, BAG2, PHETA1, NCOA4, CYB561, GFOD2, APEH, NUDCD1, FILIP1, MAN1B1, KIAA1549,
NELFB, USP53, KATNIP, MYL6B, MED17, DLEU1, RSBN1, CCDC83, ANKRD55, KIF23, CTH, PRPF18, GIT2, DGUOK, ATRIP, ATP5MC1, NCAPH, HADHA, RFC3, UBE2L6, H3-3A, ANKRD2, PNISR, HES7, CNOT12,
ZNF766, CYREN, TRAM1, CDIP1, RSL24D1, TPD52L2, ALYREF, IST1, ZNF891, PLPP5, DNAJC3, DNAJB14, PABIR1, RPS13, HOXD1, BARD1, MUL1, ERBB2, AGPAT3, UBE2T, MED13, TMEM41B, OGG1, NOL10, BRD8,
NCAPG, AP4E1, DCP1B, SPATA33, SPATS1, ZNF571, DBF4, CCDC134, GTF3C2, EXOSC10, SYNGR4, SUFU, XRN2, GPT2, RPL36A-HNRNPH2, FAM3A, UBXN1, TOMM5, WDR24, CWC15, FUZ, SP7, ABCC12, DUSP1, CDK20,
LETM1, FANCD2, TMTC4, ZFP69, USP28, BABAM1, MBD3L1, SPATA1, USP48, PIKFYVE, F2RL2, SLC25A3, ITPR1, SETD1A, PRKCE, CAMK2N2, OIP5, SERAC1, PLPP6, PRKAB2, IFT122, C22orf23, MCEE, NFKBIB, RBM25,
SLC38A10, RAD9B, WBP4, PIK3R3, SRSF3, ALDH18A1, ZFP37, MST1R, TTLL9, RAP1GDS1, ANAPC2, XPC, SGO2, MESD, DIP2A, MTRES1, ZNF331, ZNF585B, MRFAP1L1, FANCA, NUDT5, SREBF2, FAM174A, CDC20, RPS21,
PNN, FAM50B, CACNA1S, THRAP3, DIMT1, UBA6, CAMLG, DIPK1B, TMEM160, PIGC, FCF1, ZKSCAN8, SKIL, SPG7, FAM151A, TMEM169, DGKZ, SYTL1, PLEC, PIN1, PSTK, RNFT2, ZNF77, PRDM10, BATF,
OTUD4, TRIP4, COA7, STAT3, JUNB, CNOT9, ZNF26, MTRNR2L1, DCTN4, ZNF770, HACD1, ING4, RALGDS, HPS4, ADAP2, DNASE1, METTL15, PHF20, PAAT, GID8, TRAK1, GCSH, HMG20B, TNRC6B, SSB,
PABIR2, MRPL33, TMEM234, ZNF285, SDHD, ZGRF1, EMC2, SERHL2, ABHD18, MCUB, CTNNBL1, TTC38, U2AF2, HMCN1, HES1, TNIK, DNMT3B, SAMD12, TDP2, DERL2, RPS11, UTP6, LIN7C, FCER1G, SLC25A16,
ESS2, PEX14, MCMDC2, ELMOD2, HSP90AA1, MINDY1, EP400P1, MRPL58, RLF, TASOR2, MSRB1, TDRD3, DCAF15, CDKN2B, POLK, WEE1, SAMM50, PANK3, HSDL2, ZDHHC21, P4HB, SANBR, USP2, LSM4, EIF4G3,
TOMM34, PPIL6, MRE11, SPA17, DENND4C, PXN, ZNF790, NPM3, MLH3, SNX5, ZNF860, SLC25A12, ZNF441, DHPS, DDX21, TRERF1, CNGB1, PPP1R12C, CTC1, FRZB, ENTPD6, FUT2, GATAD2A, ACBD5, CSGALNACT1,
RNF130, TRMT1L, ZNF540, CTNNBIP1, ANKMY2, ZNF771, DZANK1, DNAJB4, TCERG1, DUOXA2, CD2BP2, WDR44, PATL1, APMAP, LIPG, DERL1, FAM13A, DEMA1, ISCU, ODAD1, TSPYL1, EPDR1, SPO11, EIF2AK4, KLRG1,
MIS18A, ZBTB48, SLC14A2, CYBC1, ARIH1, ZNF625-ZNF20, PGRMC1, RTN3, PDCD7, TMEM68, TMEM256-PLSCR3, BCAS2, C19orf38, POU6F1, RPS29, CLCN2, RNF152, INO80B-WBP1, ZSCAN12, HS3ST3B1, TNFRSF10D, ZFP1, FRAT2, CSMD3, INKA2,
PSMD12, SDAD1, LRP6, BTBD18, MAP2K1, ZNF470, PLEKHA3, ASPM, MAPKBP1, URB2, PRTG, CLEC16A, TXNDC16, SNX27, GPBP1, C4orf46, RIOX1, ETV6, ZNF620, KPNA5, EYA3, HESX1, SYVN1, KMT2B, ANO6,
ARPC5L, C9orf85, SCGN, HSPE1, FBXW5, ZFP62, MRPS26, NDUFB6, TGS1, ANKRD52, PKIG, IPO11, BTBD3, MED20, FYRD1, ZNF256, YTHDF2, MZT2A, ERLIN2, ZNF697, NPIPB2, NUP107, PIDD1, ANKFY1, ACER1,
FBXW7, ERCC6L2, TMEM242, VASP, TMEM214, SDF2, LMOD2, ADAMTSL5, LRRC8B, OSMR, MYPOP, MCM5, HSD17B12, SNRPA1, SIPA1L3, NHERF2, FRMD3, TMEM186, WDHD1, RPS12, PKMYT1, PITHD1, DROSHA, CDKL4, STK40,
ZCWPW1, EXOSC9, HNF4G, CATSPERZ, DECR1, PTER, WDR90, VAV3, PNRC1, ALKBH3, FSAF1, CD320, NAA40, TAOK2, SAC3D1, ANKRD46, ZNF438, PSMB4, CDK2, CCDC188, CLINT1, ZNF554, RDH10, RPGR, CYP2R1,
SIRT5, FAM24B, RPL17-C18orf32, ATOH7, NCOA5, MPL, L3MBTL2, METTL13, FAAH, WDR47, EIF2A, TSPAN31, CAMTA2, DNAJC19, WTIP, ZFAND5, RIT1, SLC25A25, TOP2A, PLIN4, ARMC7, HNRNPK, DEPDC1, SLC39A6, PIK3C3,
SPIN2B, KREMEN1, BIRC5, DUSP18, ATP6AP1L, MLF1, GAPVD1, GANAB, UXS1, DIPK1A, IGLV3-19, UBTD1, HILPDA, PCTP, AVP, INTU, PIH1D2, PARP14, MAGI3, PTPMT1, PROSER1, CKLF, CKS1B, RTN4RL2, NUP88,
NGRN, STAU1, STK10, ADAM9, DEXI, CRY1, PLVAP, KDM4B, ELAC2, NDUFA11, KIF2C, HMGXB4, ADGRG6, ZRANB3, AADACL3, TRAPPC11, SLC30A7, CEP57L1, SLC22A11, RTL10, FKTN, ZNF841, PCNT, KLHDC4, SPATA2,
POLR3GL, FHOD1, EML5, RAB4B, TMEM39A, PKN2, SNRPB, UEVLD, NUP188, MBTPS2, TMEM221, ZRSR2, VPS37D, ZCCHC9, SP3, PSD, C2orf92, PCM1, RBM12B, MBTD1, KCMF1, ZC3H12D, PI4KB, LUC7L3, BIVM-ERCC5,
MED10, CLPX, TTC23, BLOC1S5, TTC9C, DHX33, TRIM62, CPLANE2, LEPR, RRAGC, E2F7, NUDT16, NUP153, R3HDM2, ZNF433, PTRH2, GCAT, RWDD4, TAF8, NDUFS8, CARNMT1, IFT172, ZWILCH, MEI1, ERMAP,
CCL25, SPSB2, ZNF367, SELENOS, SNAI3, GOLT1B, RNF223, CROT, MRPL51, OBI1, PGD, PLA2G4B, INKA1, PACSIN3, TES, WDR48, PHF12, ZNF445, RPL37, IRF3, ANP32B, ZNF169, CLASP1, NCSTN, PREB,
FYB2, IGF2BP3, RPRML, GYS1, MRPS28, ZNF550, TBC1D2, KBTBD7, NOSIP, EEPD1, CBR4, ZMYM5, ASB13, UGT1A5, POFUT2, PCBD2, HIKESHI, CHMP1A, ZNF133, HSPE1-MOB4, DAAM1, FAU, RCN2, COQ6, MMUT,
ZNF784, MTHFD1L, DNM1L, NUP43, AKIP1, FBXO45, PSMC4, B3GNT3, XPO4, ULBP1, IDH3B, TRPV4, CCRL2, NOP53, TMEM44, CCT3, PTDSS2, TMED10, PTK2, SLC25A40, DNLZ, LOC102723971, SUPT16H, AIFM1, TMEM250,
ZNF260, GLCE, PTPN12, OR10J3, FKBP15, MOXD1, MFNG, ODAD4, RBM19, SYNPO, ODF2L, SYNJ2BP-COX16, H2BC13, CRP, PARS2, NUDT7, CEBPD, HINFP, ARL6IP1, TTLL12, UVRAG, TUBGCP6, ZNF101, TRIM75, TMEM181,
XBP1, OR51D1, ZNF846, RCAN2, STT3B, TRPC3, ZNF384, PRPF6, SMG6, DYNLT2B, PCGF6, RPA2, DPH3, EXOSC5, CPD, GAN, ZNF233, DCP2, SLC25A13, BAP1, ACLY, CREB3, PPME1, TUBB4B, RPL36AL,
DLX2, AGFG1, CCKBR, MYCBP2, C16orf95, MOB1B, TUBGCP3, ZNF829, TSPAN33, USP14, MED21, SAP30, TRAV41, UBQLN4, PEX3, ZFYVE16, MAN1A1, ZMYND19, TAL1, NIBAN2, UBQLN1, SULT2B1, GPR141, NIPAL4, TCF3,
PIERCE2, LHX4, ZNF229, ARHGDIA, ZDHHC13, PDF, ZNF83, PRR16, INSIG2, SETD6, APLP2, F2RL3, CNNM2, TPH2, PRPF38A, SEMA4G, RNASE11, TLE5, CCNDBP1, LRRC40, SHPK, SIDT2, RNF220, PTPRN2, RAD9A,
LRRC71, CCDC71L, TBC1D10B, GPCPD1, ANKS1B, SKIC3, ARV1, TNKS2, HSCB, SDHA, RPS6, FAM76B, PTTG1IP, RSF1, EIF2B4, HACD4, RPS27, DTD1, GIN1, MAML1, SOX7, NOPCHAP1, LEMD1, TRIM32, PJA2,
GHDC, NUP214, ZBTB41, GPATCH2, MVD, UTP25, DOLK, TRIM7, RAET1L, ATG3, FBXO24, C6orf62, GAB1, POLE3, BTBD1, NEK10, RNF151, VSIG10, LOC730098, SLC31A2, CENPQ, RINT1, MLXIP, JADE2, DCBLD2,
IQGAP2, CES3, CR1L, TXNDC2, RWDD3, UROS, PPARA, TUBA1C, SDHAF1, FAM149B1, MCM4, WDR75, IFT38, GGT7, CAMSAP1, DNER, NR0B2, PAAF1, LARP1B, BRCA2, MAD2L1BP, SYPL2, MAVS, ZNF417, MAST1,
SEC16A, C3orf49, ARL2, MAU2, C2orf68, RIC8A, NAPB, PUM3, IER5L, POLR1C, PPRC1, AK1, RASAL2, UBE2D4, NUDT15, NARS2, CIB1, SETD3, FAM120A2P, TRMT10C, DUSP12, IER2, CCDC177, CIC, ZSCAN5A,
DMXL2, MTF1, USP1, DNAJA1, RNF169, CPSF1, TMSB4X, POLR2A, JKAMP, POLR3H, CCDC142, MTERF3, GINS1, FBXO28, LTO1, ZNHIT1, EEA1, CES2, PALM, MAP3K3, BUD13, SMIM7, SLC38A12, FOXN2, IDE,
RHOT2, POLE, ACSF2, PPAN, CGAS, NELFA, ADAM22, TSPYL2, FZD1, SLC66A3, WDSUB1, BIN1, PM20D2, TCFL5, FANCI, DCAF16, CREB5, LIAT1, PLD3, RNF114, NFYB, NUP54, TRMT10B, FRS3, PRUNE1,
PHC3, PAN3, TRAPPC1, FMN1, TOR1AIP2, TMEM245, DYRK3, RANBP9, ARPC1B, TIA1, FOXA3, FN3K, TICAM2, HARS2, PIGO, TCP11L1, TRIR, CHD7, PAFAH1B2, AP3M2, ST6GALNAC2, MTUS1, ASB7, LMBRD1, NIPBL,
POLD4, SPOCD1, MRPL42, MOGAT1, IKBIP, METAP1, ARMH3, DNAJC13, RAB29, RNF121, WDR27, TMEM52, ZNF562, POLR2M, DIS3L2, FBXL17, GUSB, TTC33, AOPEP, ZBTB10, UFM1, EPOR, CDKN2C, CALCB, EIF2S1,
SMARCAL1, FAM76A, RIN3, ZNF747, PSMA2, MED29, SLC6A4, CYSRT1, PTP4A2, NDUFS5, PRPF40A, TRIM4, ALG10B, LCA5, HMGA2, MYO7A, GLIPR1L1, LONP2, CNGA4, EDRF1, CCL17, COA8, TCEANC, CCDC66, CCDC13,
ASDURF, FMO4, MAPK14, ZNF862, PAIP2, SNAPC5, GIPC1, NPHS1, WRN, GALE, ILF3, PURB, DHX34, IMPACT, WDR82, SMARCAD1, MAP4K5, POMP, MTG1, FANCE, JMJD6, FZR1, MYO9B, PPIH, MSMP,
EDEM1, ZNF17, NSA2, CAPRIN2, POP5, HOMEZ, NCOA1, PDXP, USP42, ATPAF2, POLE2, TRPS1, RGL3, DHX40, ZNF749, BCR, PKIB, S100B, PPP1R8, USP54, KATNBL1, RPL27, SHPRH, DDRGK1, STYX,
TLE2, ERG28, NEURL3, RTF1, PNPO, LHB, B3GAT3, DAGLB, RNF32, FAM222A, MORN5, RELB, NAA60, P3H1, NOL11, RO60, ETV7, CDCA3, MYL3, GCFC2, EIF2B3, SF1, PRKN, STN1, NDUFA12,
RARS2, PLIN3, FAM131B, CCDC7, LEMD3, ACY1, STX7, PUS1, MX1, DENND5B, CIMIP7, G2E3, CNTFR, GEMIN6, TRIM25, DYNC2I2, EIF2D, PSPC1, NUP42, RFX2, TNFAIP8, ZNF10, VAPA, LMTK3, DHODH,
THAP12, ZNFX1, UACA, ZNF461, ITFG2, SYPL1, GID4, OAZ1, ATAD3B, SLC15A4, HABP4, NECTIN1, CCDC126, INTS14, PREPL, CENPA, PSMC1, EPS15L1, DEPDC4, CHRAC1, CLN6, C1orf174, HYCC2, KIF20B, ACTN4,
APOOL, NSD2, TRMT11, SLC17A5, CYP2S1, C11orf98, EI24, ZNF222, PRKCSH, NBR1, BSDC1, BTG2, CAGE1, PABPC4, UNC50, PTPA, SYK, NR1I2, SLC71A1, MARK3, C1QL1, ARMC2, TRMT61B, SLC35A5, ZDHHC4,
DNAJC21, SH2D7, ULBP2, PPY, SMARCC1, ZBTB8B, SSU72, CPAP, ALG8, DCLRE1B, SFPQ, FNDC1, CCDC86, LMF2, MKNK2, TIMM21, MTPN, PHOSPHO1, ITGAL, CRLF3, ARPC3, ACP2, GINS4, RABEP2, LHFPL4,
GGCT, LPCAT2, ALG6, RNPEP, RWDD2A, RC3H2, HAUS6, PERM1, FIMP1, IRF2, CFAP91, ATP5F1D, PSMB1, C1RL, TUBG2, DEFB123, THRB, PVR, FLCN, MAP3K5, DCAF8, DST, ATAD3A, UBTF, NOM1,
WIPI2, USP34, ZDHHC14, NRL, ANKRD13D, MYBBP1A, SLC35F2, FOXD1, FAM216A, GIGYF2, ACADSB, PSMA3, THAP7, COPS7B, ATP8B2, IWS1, HNRNPF, IRF1, INPPL1, RAB40C, FSD1L, TMEM232, JUP, CX3CL1, BRAP,
ZFYVE26, PMM1, CNOT11, NLE1, ARL3, NRDC, UBL5, STX17, MTG2, RAB5C, KCNH1, SRR, RAB30, PLEKHA2, ZNF20, RABIF, PSMD3, PLBD2, CFAP20DC, CBX1, CDV3, SPEN, AKAP3, TMEM198, PRRC2C,
MTR, GARIN5A, APOBEC3D, ZNF587B, TGFB1, PPM1H, TMEM61, USP21, QSOX1, ITGB1BP1, AUP1, ELAVL3, ANKLE2, POPDC3, PALB2, LTN1, YWHAH, TSLIG1, ACAP2, ZCWPW2, SNX32, STRN3, OXLD1, LXN, NCOA3,
BMP6, C11orf24, FGF18, SLC25A42, LRRC58, DENND6B, UBALD1, ATG12, CD274, DHX9, POGLUT1, LRPPRC, MAD2L1, ATP5MF-PTCD1, ZNF778, TMEM38A, CLSPN, KAT2B, BOLA1, CDK13, CCDC171, DTD2, DSCC1, MSANTD3, POLR1B,
TOMM22, SFTPC, ZSWIM7, ANAPC7, USF3, CAMTA1, FBXO48, NME1, MRM2, SLC25A37, NGDN, EBPL, VASH2, TRAPPC4, GK5, REL, FAM131A, KRTAP10-10, GRK5, POC5, AXDND1, CEMP1, CHLSN, PKN1, RPLP1,
PUS3, SEPTIN7, LIN54, MACROD1, MT1X, RPUSD3, SLC6A6, LIN28A, UBE2G1, SLFN12L, TRIT1, TMF1, RAN, CHMP5, NSUN3, ZFTRAF1, ANXA5, CDC16, HYKK, CUL9, RPA1, TMEM106C, TTC5, SNF8, VASH1,
GNPTAB, HNRNPU, SH2D4B, CD6, KDF1, LSM11, NFX1, NUFIP2, ATP13A1, BLOC1S1, STX12, SAV1, ARID1A, FRS2, ACVR2A, PDCD2, ATAD5, HDGF, ZFP30, MTIF3, CEP76, HIF1A, EIF2B1, CCSER1, ZCCHC24,
ABL1, SPOP, RELL1, SDSL, ARID4B, RBM44, ANKRA2, IRF2BP2, MRPL20, MRPL3, ZNF575, ZBTB34, SNRNP48, GLMN, LMLN, HIGD1A, SPTB, ZSWIM8, TCEA1, CTDSPL2, C1orf159, POLH, PRKACB, SRRM3, INTS15,
SLC6A16, CCDC6, AP5Z1, ATP6V0A1, NDUFV3, SLC7A6, CTBP2, PPP1CB, DBT, METTL2A, BAD, COXFA4L3, LIG1, LSM1, PDSS1, BUB3, USP38, CYP1A1, MCRIP2, EIF1AY, DARS1, NCAPH2, RPL36A, ANKRD13C, NOXA1,
FADD, HAGH, DNAAF1, MYOF, LRP10, OSBPL6, COPS6, ELOC, PUS7, YJU2B, RFESD, BRD9, SMYD3, WDR91, ZAR1, SLC12A1, BCL2L13, DHX30, YLPM1, ATP1A3, GATM, TNFAIP3, TEAD2, UBE2Z, BRAT1,
RSPH6A, SAFB, VCF2, ZSCAN25, SERINC1, EZR, GDPD5, RBPMS, TALDO1, LRRC45, RAD54B, TSPAN10, GRB7, SLC1A5, LYAR, SECTM1, CERS5, FBXL19, TUBB2A, RSPH1, AP1S1, ZNF180, DPY30, TXN2, ATP2C1,
HSD17B10, SLC60A2, TPPP, ATP6V0E1, C9orf40, F2R, RAB5IF, NEK2, PTPN1, AVPR1A, H1-2, DCTPP1, CHPF, SPATA20, NIP7, NCBP2, PLEKHH2, ZNHIT6, ROGDI, RAMAC, MRC2, SMNDC1, H4C1, MAMSTR, SLC22A4,
HOOK3, GMEB1, PCSK4, ZFAND3, NASP, ZNF611, GNPNAT1, TMEM135, DDX19B, SGSM3, RAVER1, CKAP5, DHX29, ARPC4-TTLL3, UBAP2, CCDC149, JMJD4, ICAM1, RPAP1, PPP1R16B, VCPKMT, PIGM, ZNF189, PEAK3, DTYMK,
CAMSAP2, EIF4A3, ZNF75D, ZBTB33, SYT7, SAP18, FHOD3, SHKBP1, CDH22, ZHX3, PLEKHA1, TAF7, KIF26B, GOLM2, MAP3K4, PIK3C2A, SNX25, GOT1, GATA1, DGKA, STPG2, CCDC30, WBP11, PTCD3, POLB,
PRAF2, APC2, ZNF692, GAS2L3, ERVK3-1, POLR3D, UBAP1, FAM193B, LUC7L, RSAD1, CA8, ARHGEF12, CDC37L1, SMC1A, ABRAXAS2, DCAKD, CHST12, PEX12, EFEMP2, TMUB2, OCIAD2, ATAD2, ZNF34, TRIM41, HNRNPUL1,
EMC10, RPL23, RGS10, GMCL1, PGAM1, ZC3HAV1L, SEZ6L2, CTR9, TMEM102, ACTR3C, PDIK1L, AASDH, DIPK2A, NCBP1, ZCCHC4, ABLIM3, NKAPD1, CCDC38, SERTAD3, FAM168A, MICOS10-NBL1, AP5M1, RPL26, ASCC2, PPP1R13L,
S1PR1, MAT2A

Transcription factor: EZH1 (enhancer of zeste 1 polycomb repressive complex 2 subunit)
